Organism: Caenorhabditis elegans
Source: Alliance of Genome Resources disease annotations
Evidence codes: IEA electronic annotation

Associated genes (1):
- cyd-1 (G1/S-specific cyclin-D): marker via orthology, IEA based on CCND1 (Hsa)

Disease: pancreatic solid pseudopapillary carcinoma
A pancreatic carcinoma that is characterized by its papillary architecture.
Identifier: DOID:6827
Parent terms: is a pancreatic carcinoma
